Organism: Canis lupus familiaris
Source: Gene Ontology annotations
Aspect: molecular function
Evidence codes: IBA biological aspect of ancestor

Genes annotated directly (1):
- COQ7 (coenzyme Q7, hydroxylase): enables, IBA

GO term: 3-demethoxyubiquinone 3-hydroxylase (NADH) activity
Catalysis of the reaction: a 5-methoxy-2-methyl-3-(all-trans-polyprenyl)benzoquinone + NADH + O2 = a 3-demethylubiquinone + NAD+ + H2O.
Identifier: GO:0160224
Synonyms: 5-methoxy-2-methyl-3-(all-trans-polyprenyl)benzoquinone,NADH:oxygen oxidoreductase (5-hydroxylating) activity
Parent terms: is a oxidoreductase activity, acting on paired donors, with incorporation or reduction of molecular oxygen, NAD(P)H as one donor, and incorporation of one atom of oxygen
